# Oligohydramnios

Organism: Homo sapiens
Source: Enrichr library Jensen DISEASES
Set type: genes associated with a disease
Resource: http://diseases.jensenlab.org/

Genes (19):
- TMEM245 (transmembrane protein 245)
- OC90 (otoconin 90)
- AGT (angiotensinogen)
- REN (renin)
- SRPX2 (sushi repeat containing protein X-linked 2)
- CCNQ (cyclin Q)
- FRAS1 (Fraser extracellular matrix complex subunit 1)
- AQP8 (aquaporin 8)
- SERPINH1 (serpin family H member 1)
- AKR1C1 (aldo-keto reductase family 1 member C1)
- CEP104 (centrosomal protein 104)
- OXT (oxytocin/neurophysin I prepropeptide)
- PKHD1 (PKHD1 ciliary IPT domain containing fibrocystin/polyductin)
- SPAG5 (sperm associated antigen 5)
- ACE (angiotensin I converting enzyme)
- AQP3 (aquaporin 3 (Gill blood group))
- AQP9 (aquaporin 9)
- AFP (alpha fetoprotein)
- AQP1 (aquaporin 1 (Colton blood group))
